Organism: Mus musculus
Source: Gene Ontology annotations
Aspect: biological process
Evidence codes: IEA electronic annotation; ISO sequence orthology; ISS sequence or structural similarity

Genes annotated directly (1):
- Adipoq (adiponectin, C1Q and collagen domain containing): involved in, ISS; IEA; ISO

Further genes annotated to more specific terms (8):
- Pik3cb (phosphatidylinositol-4,5-bisphosphate 3-kinase catalytic subunit beta)
- Hcar2 (hydroxycarboxylic acid receptor 2)
- Mef2c (myocyte enhancer factor 2C)
- Anxa1 (annexin A1)
- Pik3cd (phosphatidylinositol-4,5-bisphosphate 3-kinase catalytic subunit delta)
- Sirt1 (sirtuin 1)
- Cdkn2a (cyclin dependent kinase inhibitor 2A)
- Cd44 (CD44 antigen)

GO term: positive regulation of myeloid cell apoptotic process
Any process that activates or increases the frequency, rate, or extent of myeloid cell apoptotic process.
Identifier: GO:0033034
Synonyms: up regulation of myeloid cell apoptosis; up-regulation of myeloid cell apoptosis; upregulation of myeloid cell apoptosis
Parent terms: is a regulation of myeloid cell apoptotic process; is a positive regulation of apoptotic process
Regulates: positively regulates myeloid cell apoptotic process
Child terms with annotated genes: positive regulation of neutrophil apoptotic process (5); positive regulation of macrophage apoptotic process (3)
